Organism: Homo sapiens
Source: miEAA, miRPathDB GO Biological process mature

microRNAs (1):
- hsa-miR-205-5p

microRNA set: plasma membrane fusion
